Organism: Homo sapiens
Source: Harmonizome dataset TISSUES Text-mining Tissue Protein Expression Evidence Scores
Set type: tissue
Association: protein-tissue associations from automated text-mining of biomedical literature
Measurement: association by text-mining

Genes (158):
ERBB2, ERBB4, ERBB3, EGFR, AR, EIF3A, NRG2, ESR1, FGFR4, AKT1, ARV1, GRB2, KCNJ3, CCND1, MTMR11, PTPN18, RB1CC1, SPHK2, PLEKHB1, KCNJ5, CITED4, S1PR4, CASP3, IGSF11, BAX,
BTC, CDK4, SPHK1, POLR3B, PARP1, STAT3, CDKN1A, FOXA1, PRLR, HELLS, CASP9, HBEGF, AREG, PTP4A2, TP53, CDC14A, NRDC, TXNL1, RASGRP3, MBTPS1, ZBTB10, IPO7, ANXA5, HGF, CD24,
PTPRK, DUSP10, CDC25B, TOPBP1, RECQL4, BIRC5, ATF3, KCNJ12, CTNNA3, CDKN3, CRIPTO, CDC16, PTP4A1, PTPRA, GNPDA1, TFAP2C, RARB, PSPH, NRG1, DUSP4, CIP2A, DPP9, CLCN2, CASP8, EIF2AK3,
SWAP70, TRIP10, MKNK1, ENG, GLDC, CCNG2, CDC37, AIFM1, TFAP2A, LMO1, ZHX2, NAB2, DPP8, SRC, CDH1, SCGB2A2, CD44, DDB2, BACE2, PTEN, CTNNA1, HSP90AA1, ADAM15, TFDP3, PTPN11,
PSAT1, BIRC2, IGHV3-30, INSIG1, INPP5A, CDC25C, NEU3, MIR203A, AKT2, CCNE2, PRSS8, DIABLO, MMP2, PLCB1, MAP3K20, CSPG5, RB1, YES1, TNFRSF10A, SPDEF, TOP2B, ADAM9, FGFR1, COPS5, HVCN1,
XBP1, LYVE1, TEK, BRCA1, P4HTM, LPAR2, CSN2, IGFBP7, SMUG1, NME1, KCNH2, PTPN13, MUC1, PGR, PLK4, HSP90AB1, BCL2L1, HSPB1, RRAS, POLDIP3, H3-7, H3-3B, H3-3A, CLCA2, TIAM1,
LGALS3BP, MTM1, VDR, HDAC9, RPS6KA1, FOXM1, KDM1A, CRKL

Set: mda-mb-453 cell
Human breast carcinoma cell line; established from an effusion of a 48-year-old woman with breast carcinoma in 1976. (BRENDA Tissue and Enzyme Source Ontology, BTO_0001908)
